Charcot-Marie-Tooth disease recessive intermediate B
Mus musculus, Alliance of Genome Resources disease annotations

A Charcot-Marie-Tooth disease intermediate type that has material basis in compound heterozygous mutation in the KARS gene on chromosome 16q23.

Identifier: DOID:0110204
Synonyms: autosomal recessive intermediate Charcot-Marie-Tooth disease type B; Charcot-Marie-Tooth neuropathy recessive intermediate B; CMTRIB; RI-CMTB
Parent terms: is a Charcot-Marie-Tooth disease intermediate type; is a autosomal recessive disease
Evidence codes: IEA electronic annotation

Associated genes (1):
- Kars1 (lysyl-tRNA synthetase 1): implicated via orthology, IEA based on KARS1 (Hsa), KRS1 (Sce)
